Organism: Macaca mulatta
Source: Gene Ontology annotations
Aspect: molecular function
Evidence codes: IEA electronic annotation

Genes annotated directly: enables, IEA (4):
- KMT2A (lysine methyltransferase 2A)
- SMYD1 (SET and MYND domain containing 1)
- SMYD2 (SET and MYND domain containing 2)
- SMYD3 (SET and MYND domain containing 3)

GO term: histone H3K4 trimethyltransferase activity
Catalysis of the reaction: L-lysyl4-[histone H3] + 3 S-adenosyl-L-methionine = 2 H+ + N6,N6-trimethyl-L-lysyl4-[histone H3] + 3 S-adenosyl-L-homocysteine. This reaction is the successive addition of three methyl groups to the unmethylated lysine residue at position 4 of histone H3, producing histone H3K4me3.
Identifier: GO:0140999
Synonyms: histone H3K4 trimethylase activity; histone lysine N-trimethyltransferase activity (H3-K4 specific)
Parent terms: is a histone H3K4 methyltransferase activity
